airway submucosal gland duct basal cell, lung
Homo sapiens, Human Reference Atlas ASCT+B tables

Located in: submucosal gland collecting duct
Organ: lung

Gene markers (11):
NGFR, KRT14, KRT5, FOXC1, TSPAN1, TP63, ELF3, CTNNB1, CDH1, EPCAM, FXYD3

Protein markers (4):
FOXC1, KRT5, TP63, KRT14
